Gene list: KU812
Species: Homo sapiens
Database: Enrichr library DepMap CRISPR GeneDependency CellLines 2023
Set type: genes whose CRISPR knockout reduces the fitness of a cancer cell line
Resource: https://depmap.org/

Genes (510):
AARS2, ABL1, ACTR5, ADAMTSL5, ADSS2, AIFM1, AMBRA1, ANAPC13, ANKRD11, ANKRD17, ANKRD39, ANKRD65, ARID3B, ARL10, ATIC, ATP23, ATP2B1, ATP5ME, ATP5MG, ATP5PF, ATP6V0A1, ATRX, BARHL2, BCL9, BCR,
BCS1L, BET1, BMI1, BRD2, BRD7, BRD9, BRPF1, BTAF1, C1QBP, CA5A, CAB39, CACNA2D1, CAD, CARM1, CARS2, CBFB, CBLL1, CCND3, CDK6, CDKN2A, CDYL, CENPO, CENPP, CEP131, CEP55,
CHTOP, CIMAP3, CIT, CLK2, CLTA, CLUH, CMTR2, CNBP, CNOT2, CNOT4, CNOT9, COA3, COA5, COA6, COA7, COASY, COQ10B, COQ2, COQ3, COQ5, COX10, COX14, COX15, COX19, COX4I1,
COX5B, COX6B1, COX6C, COX8A, COXFA4, CS, CSNK1D, CTC1, CTDNEP1, CTDSPL2, CYC1, CYFIP1, DARS2, DAXX, DCAKD, DCP2, DEF8, DGKD, DHODH, DHX40, DLD, DLST, DMAC1, DMXL1, DNAJB6,
DNAJC30, DPH2, DPH6, DRAP1, DROSHA, DTD1, EARS2, ECSIT, EDC4, EED, EEF1AKMT3, EEFSEC, EHMT2, EIF2AK4, EIF4E2, EIF5B, ELF2, EMC4, EMC6, ENO1, EP300, EPC1, EPC2, ERAL1, ETV6,
EXOC4, FAAH, FAM222B, FAM229A, FASTKD5, FDX1, FKBP1A, FOXO3B, FOXRED1, FPGS, GAB2, GATA1, GATAD1, GATAD2A, GATC, GCN1, GCSH, GFM1, GGNBP2, GLRX5, GNPAT, GOLGA6L6, GOLGA7, GOLGA8N, GPIHBP1,
GRAP2, GSDMB, H3C4, HAPSTR1, HARS2, HDAC7, HEATR3, HEXIM1, HHEX, HIF1AN, HIGD2A, HIVEP2, HSD17B10, HSP90AB1, HSPA14, HUS1, IMMT, IMPDH2, INTS14, INTS15, IPPK, IRF2BP2, IRS2, ISCA1, ITPKB,
KAT7, KDM1A, KIF14, KLHL11, KLHL21, KMT2A, KMT5B, KNTC1, KRT10, KRT71, KRTAP4-3, KRTAP4-8, KRTAP5-1, KRTAP5-3, LAGE3, LAMTOR4, LARP6, LARS2, LCE4A, LDB1, LDLR, LIAS, LIG1, LIN54, LSM12,
LSM14A, LSS, MAFG, MANEAL, MAP1LC3B, MARCHF5, MATN1, MBD3, MBTD1, MCMBP, MEAF6, MED10, MED13L, MED15, MED24, MED25, MEIOC, MEN1, METTL1, METTL17, METTL5, MICOS10, MIOS, MLX, MMGT1,
MRM2, MRPL11, MRPL14, MRPL16, MRPL17, MRPL18, MRPL19, MRPL20, MRPL22, MRPL23, MRPL24, MRPL42, MRPL47, MRPL50, MRPL51, MRPL58, MRPL9, MRPS15, MRPS18B, MRPS2, MRPS25, MRPS27, MRPS30, MRPS33, MRPS35,
MRPS6, MRPS9, MSL2, MT1HL1, MT1X, MT2A, MTA2, MTERF4, MTF1, MTF2, MTFMT, MTHFD1, MTIF2, MTR, MTRF1L, MXRA7, MYB, MYBL2, MYO9B, NAA30, NAA35, NAA38, NACA2, NAMPT, NDUFA1,
NDUFA10, NDUFA2, NDUFA5, NDUFA6, NDUFA8, NDUFA9, NDUFAF3, NDUFAF6, NDUFAF7, NDUFB11, NDUFB2, NDUFB4, NDUFB5, NDUFB8, NDUFC1, NDUFS1, NDUFS2, NDUFS3, NDUFV1, NEUROG3, NFE2L3, NFKBIE, NFRKB, NGFR, NIPBL,
NME2, NOA1, NPEPPS, NSRP1, NSUN4, NSUN5, NUDT16L1, NUP35, NXT1, OLA1, OR2C3, OR4C13, OR4D2, OR4N2, OR6C6, OR8A1, OR8I2, PAGR1, PAQR8, PAXIP1, PBX2, PCNX3, PDCD6IP, PET117, PEX13,
PFAS, PHC2, PHIP, PI4KB, PIAS1, PLA2G1B, PLG, PNRC2, POLG, POLR2M, PRDM10, PREPL, PRKRIP1, PROCA1, PSMG1, PTAR1, PTCD1, PTGES3, PTP4A2, PTTG1, PYURF, QRICH1, QRSL1, RABIF, RABL2A,
RAC3, RAF1, RANBP1, RANBP3, RBFA, RBIS, RBM10, RBM15, RBSN, REST, RFK, RGPD4, RHBDF1, RHEBL1, RHOA, RIPPLY3, RNASE13, RPP25L, RPRD2, RRAGA, RRAGC, RTN4IP1, RTTN, RUNX1, SAMD4B,
SCAF1, SCO1, SDHA, SDHAF2, SDHB, SETDB1, SHC1, SHLD2, SHOC2, SIGLEC11, SINHCAF, SIRT7, SLC25A26, SLC25A38, SLC25A41, SLC31A1, SLC38A2, SLC4A7, SLC7A1, SLC7A5, SMARCA4, SMARCC1, SMARCC2, SMARCD2, SMCHD1,
SMPD1, SOS1, SOX4, SP1, SPATA2L, SPMIP6, SREK1, SRSF9, SSBP1, SSX3, STAG2, STAMBP, STARD7, STAT5B, STEAP3, STN1, STOML2, STRIP1, STX4, STXBP3, SUZ12, SVBP, SYNCRIP, TACC3, TACO1,
TADA2A, TAF4, TAF5L, TALDO1, TBL1XR1, TCF3, TEDC2, TEFM, TGFBRAP1, THOC6, TMEM181, TMSB10, TNFRSF8, TNRC18, TOMM70, TOX4, TPCN2, TPRKB, TRAPPC2L, TRIM49D1, TRIR, TRMT10C, TRMT6, TRUB2, TTC22,
TTC9C, TTYH2, TUBD1, TUBG2, TUFM, TWNK, TYRO3, UAP1, UBE2E1, UBE2J2, UBE4B, UBR5, UCHL5, UCN, UFC1, UMPS, UQCC1, UQCC2, UQCC3, UQCR10, UQCR11, UQCRB, UQCRQ, USP1, UTP14A,
VASP, VEZF1, VMA21, VOPP1, VPS29, VPS45, VPS8, VTN, WDR4, WDR59, WDR73, WNK4, WSB2, XKR8, XTBD1, YEATS2, YTHDF2, ZBTB2, ZBTB7A, ZC3H10, ZDHHC11, ZFC3H1, ZFP36L2, ZFPM1, ZFR,
ZMIZ1, ZNF143, ZNF217, ZNF236, ZNF253, ZNF593, ZNF638, ZNF687, ZNF706, ZNRD2
